# tRNA (m2G10) methyltransferase complex

Organism: Bos taurus
Source: Gene Ontology annotations
Aspect: cellular component
Evidence codes: IBA biological aspect of ancestor; ISS sequence or structural similarity

A protein complex required for the methylation of the guanosine nucleotide at position 10 (m2G10) in tRNA. In S. cerevisiae, this complex consists of at least two subunits, Trm11p and Trm112p.

Genes annotated directly (2):
- TRMT11 (tRNA methyltransferase 11 homolog): part of, ISS
- TRMT112 (tRNA methyltransferase activator subunit 11-2): part of, IBA

Identifier: GO:0043528
Parent terms: is a tRNA methyltransferase complex
